# 4-nitrophenol 2-monooxygenase activity

Organism: Rattus norvegicus
Source: Gene Ontology annotations
Aspect: molecular function
Evidence codes: ISO sequence orthology

Catalysis of the reaction: 4-nitrophenol + H+ + NADH + O2 = 4-nitrocatechol + H2O + NAD+.

Genes annotated directly (1):
- Cyp2e1 (cytochrome P450, family 2, subfamily e, polypeptide 1): enables, ISO

Identifier: GO:0018601
Parent terms: is a oxidoreductase activity, acting on paired donors, with incorporation or reduction of molecular oxygen, NAD(P)H as one donor, and incorporation of one atom of oxygen
